# threonine-phosphate decarboxylase activity

Organism: Pseudomonas aeruginosa PAO1
Source: Gene Ontology annotations
Aspect: molecular function
Evidence codes: IEA electronic annotation

Catalysis of the reaction: O-phospho-L-threonine + H+ = (R)-1-aminopropan-2-yl phosphate + CO2.

Genes annotated directly (2):
- cobC (threonine-phosphate decarboxylase): enables, IEA
- cobD (cobalamin biosynthesis protein CobD): enables, IEA

Identifier: GO:0048472
Synonyms: L-threonine-O-3-phosphate decarboxylase activity
Parent terms: is a carboxy-lyase activity
